Organism: Mus musculus
Source: miEAA, miRTarBase mature

microRNAs (2):
- mmu-miR-9-5p
- mmu-miR-324-3p

microRNA set: Nos1
